Organism: Mus musculus
Source: MouseCyc, ConsensusPathDB

Genes (2):
Hadha Hadhb

Pathway: 3-oxoadipate degradation
